maxillary palp
Drosophila melanogaster, Alliance of Genome Resources curated wild-type expression

The paired sensory appendage of the adult maxillary segment, located laterally on the proboscis. It is covered with stout hairs, and on the dorsal side with basiconic sensilla similar to those of antennal segment 3. There are four long slender bristles locate distally and about 16 small bristles in a longitudinal band on the posterior surface.

Identifier: FBbt:00004546
Synonyms: maxillary palpus; palpus
Parent terms: is a appendage; part of adult maxillary segment; part of rostrum
Child terms with annotated genes: maxillary palp sense organ (22)

Genes expressed here (41):
- anox (anorexia): (adult stage, in situ reporter) PMID:21917925
- ap (apterous): (adult stage, in situ reporter) PMID:10051612
- ATP7 (ATP7): (adult stage, in situ reporter) PMID:18321764
- ChAT (Choline acetyltransferase): (adult stage, in situ reporter) PMID:18803813
- cta (concertina): (adult stage, RT-PCR) PMID:20047983
- Cyp4d21 (Cytochrome P450 4d21): (adult stage, immunohistochemistry) PMID:18716335; (adult stage, in situ reporter) PMID:18716335
- Desat1 (Desaturase 1): (adult stage, in situ reporter) PMID:15705556
- Dfd (Deformed): (larval stage, RNA in situ) PMID:2450726
- dsx (doublesex): (adult stage, in situ reporter) PMID:20454565; (adult stage, in situ reporter) PMID:20305646; 1 more
- GABA-B-R2 (metabotropic GABA-B receptor subtype 2): (adult stage, immunohistochemistry) PMID:18667158
- Galphao (G protein alpha subunit o): (adult stage, RT-PCR) PMID:20047983
- Galphaq (G protein alpha subunit q): (adult stage, in situ reporter) PMID:8524786; (adult stage, RT-PCR) PMID:20047983; 1 more
- Galphas (G protein alpha subunit s): (adult stage, RT-PCR) PMID:20047983
- Gbeta13F (G protein beta subunit 13F): (adult stage, RT-PCR) PMID:20047983
- Gbeta5 (G protein beta subunit 5): (adult stage, RT-PCR) PMID:20047983
- Ggamma1 (G protein gamma subunit 1): (adult stage, RT-PCR) PMID:20047983
- Ggamma30A (G protein gamma subunit 30A): (adult stage, RT-PCR) PMID:20047983
- Gr22e (Gustatory receptor 22e): (adult stage, in situ reporter) PMID:11516643
- Gr28a (Gustatory receptor 28a): (adult stage, in situ reporter) PMID:18067151
- Gr28b (Gustatory receptor 28b): (adult stage, in situ reporter) PMID:11516643; (adult stage, in situ reporter) PMID:18067151
- mir-279 (mir-279 stem loop): (adult stage, in situ reporter) PMID:18309086
- nan (nanchung): (adult stage, in situ reporter) PMID:19874792
- nocte (no circadian temperature entrainment): (adult stage, in situ reporter) PMID:19874792
- Nup205 (Nucleoporin 205kD): (adult stage, in situ reporter) PMID:16594976
- Obp19d (Odorant-binding protein 19d): (adult stage, immunohistochemistry) PMID:11754509; (adult stage, RNA in situ) PMID:7545907
- Or23a (Odorant receptor 23a): (adult stage, RNA in situ) PMID:10458908
- Or33c (Odorant receptor 33c): (adult stage, in situ reporter) PMID:16139209; (adult stage, RNA in situ) PMID:10458908
- Or46a (Odorant receptor 46a): (adult stage, in situ reporter) PMID:15066266; (adult stage, in situ reporter) PMID:12546818; 1 more
- Or59c (Odorant receptor 59c): (adult stage, in situ reporter) PMID:15066266
- Or71a (Odorant receptor 71a): (adult stage, in situ reporter) PMID:15066266
- Orco (Odorant receptor co-receptor): (adult stage, in situ reporter) PMID:15210116; (adult stage, in situ reporter) PMID:15134640; 1 more
- pdm3 (pou domain motif 3): (adult stage, RNA in situ) PMID:18614681; (adult stage, immunohistochemistry) PMID:18614681
- psidin (phagocyte signaling impaired): (pupal stage P6, RNA in situ) PMID:23152593; (pupal stage P7, RNA in situ) PMID:23152593; 1 more
- qtc (quick-to-court): (adult stage, RNA in situ) PMID:10747058
- scrib (scribble): (adult stage, immunohistochemistry) PMID:12930751; (adult stage, RNA in situ) PMID:12930751
- sd (scalloped): (adult stage, in situ reporter)
- ss (spineless): (third instar larval stage, in situ reporter) PMID:17084833; (pupal stage, in situ reporter) PMID:17084833; 1 more
- Ten-m (Tenascin major): (wandering third instar larval stage, immunohistochemistry) PMID:9142491
- to (takeout): (adult stage, in situ reporter) PMID:12435630
- trol (terribly reduced optic lobes): (larval stage, RNA in situ) PMID:10824099
- Wnt6 (Wnt oncogene analog 6): (third instar larval stage, RNA in situ) PMID:24090348

Further genes annotated to more specific terms (13):
- Or85d (Odorant receptor 85d)
- Obp57c (Odorant-binding protein 57c)
- Obp99b (Odorant-binding protein 99b)
- Obp57b (Odorant-binding protein 57b)
- Obp57a (Odorant-binding protein 57a)
- Or42a (Odorant receptor 42a)
- 18w (18 wheeler)
- Obp56d (Odorant-binding protein 56d)
- Mvl (Malvolio)
- Itpr (Inositol 1,4,5,-trisphosphate receptor)
- alka (alkaliphile)
- nrm (neuromusculin)
- Or85e (Odorant receptor 85e)
